Phenotype: thick retina inner plexiform layer
Species: Mus musculus
Database: Mouse Genome Informatics, Mammalian Phenotype annotations of single-gene genotypes
Description: increased thickness of the retinal cell layer where bipolar and amacrine cell axons synapse with ganglion cell dendrites
Identifier: MP:0014265
Synonyms: increased retina inner plexiform layer thickness; increased retinal inner plexiform layer thickness; thick retinal IPL
Parent terms: is a abnormal retina inner plexiform layer morphology

Genes whose perturbation gives this phenotype (3):
- Ncam1 (neural cell adhesion molecule 1): Ncam1<tm1Cgn>/Ncam1<tm1Cgn> PMID:27103522
- Dscam (DS cell adhesion molecule): Dscam<3J>/Dscam<3J> PMID:23300735
- Dscaml1 (DS cell adhesion molecule like 1): Dscaml1<Gt(CC0772)Wtsi>/Dscaml1<Gt(CC0772)Wtsi> PMID:19945391
